cellular response to dithiothreitol
Saccharomyces cerevisiae S288C, Gene Ontology annotations

Any process that results in a change in state or activity of a cell (in terms of movement, secretion, enzyme production, gene expression, etc.) as a result of a dithiothreitol stimulus.

Identifier: GO:0072721
Synonyms: cellular response to 1,4-dithiothreitol; cellular response to DTT
Parent terms: is a response to dithiothreitol; is a cellular response to oxygen-containing compound
Aspect: biological process
Evidence codes: IMP mutant phenotype

Genes annotated directly (1):
- TSA1 (thioredoxin peroxidase TSA1): involved in, IMP PMID:16251355
